microRNA set: GNAQ
Species: Homo sapiens
Database: miEAA, NPInter mature

microRNAs (17):
- hsa-miR-1-3p
- hsa-miR-182-3p
- hsa-miR-193a-3p
- hsa-miR-19a-3p
- hsa-miR-19b-1-5p
- hsa-miR-206
- hsa-miR-25-3p
- hsa-miR-32-3p
- hsa-miR-363-3p
- hsa-miR-367-3p
- hsa-miR-376c-3p
- hsa-miR-501-3p
- hsa-miR-502-3p
- hsa-miR-613
- hsa-miR-875-3p
- hsa-miR-92a-1-5p
- hsa-miR-92b-3p
